USP5
Homo sapiens, Harmonizome dataset MSigDB Cancer Gene Co-expression Modules

ubiquitin specific peptidase 5 (isopeptidase T). Ubiquitin (see MIM 191339)-dependent proteolysis is a complex pathway of protein metabolism implicated in such diverse cellular functions as maintenance of chromatin structure, receptor function, and degradation of abnormal proteins. A late step of the process involves disassembly of the polyubiquitin chains on degraded proteins into ubiquitin monomers. USP5 disassembles branched polyubiquitin chains by a sequential exo mechanism, starting at the proximal end of the chain (Wilkinson et al., 1995 [PubMed 7578059]).[supplied by OMIM, Mar 2010] (NCBI Entrez Gene Database, 8078)

Link: http://www.broadinstitute.org/gsea/msigdb/cards/MORF_USP5
Set type: co-expressed gene
Association: gene-gene associations by co-expression of genes across collections of microarray samples
Measurement: gene expression by microarray or RNA-seq

Genes (50):
- RING1 (ring finger protein 1)
- USP5 (ubiquitin specific peptidase 5)
- MFN2 (mitofusin 2)
- PSMB6 (proteasome 20S subunit beta 6)
- CALM2 (calmodulin 2)
- PSMD3 (proteasome 26S subunit, non-ATPase 3)
- PRKAG1 (protein kinase AMP-activated non-catalytic subunit gamma 1)
- DDB1 (damage specific DNA binding protein 1)
- NAP1L4 (nucleosome assembly protein 1 like 4)
- SNU13 (small nuclear ribonucleoprotein 13)
- TOMM34 (translocase of outer mitochondrial membrane 34)
- HACL2 (2-hydroxyacyl-CoA lyase 2)
- METAP1 (methionyl aminopeptidase 1)
- NUP188 (nucleoporin 188)
- MEA1 (male-enhanced antigen 1)
- ELK1 (ETS transcription factor ELK1)
- PHB1 (prohibitin 1)
- PARN (poly(A)-specific ribonuclease)
- PSMD2 (proteasome 26S subunit ubiquitin receptor, non-ATPase 2)
- EBP (EBP cholestenol delta-isomerase)
- AFG3L2 (AFG3 like matrix AAA peptidase subunit 2)
- GPAA1 (glycosylphosphatidylinositol anchor attachment 1)
- WDR18 (WD repeat domain 18)
- TXLNA (taxilin alpha)
- EIF6 (eukaryotic translation initiation factor 6)
- ENTREP3 (endosomal transmembrane epsin interactor 3)
- NELFB (negative elongation factor complex member B)
- MRPL28 (mitochondrial ribosomal protein L28)
- GNL2 (G protein nucleolar 2)
- ESYT1 (extended synaptotagmin 1)
- DNAJC8 (DnaJ heat shock protein family (Hsp40) member C8)
- ILF2 (interleukin enhancer binding factor 2)
- TFAP4 (transcription factor AP-4)
- AGPAT1 (1-acylglycerol-3-phosphate O-acyltransferase 1)
- OTUB1 (OTU deubiquitinase, ubiquitin aldehyde binding 1)
- CNP (2',3'-cyclic nucleotide 3' phosphodiesterase)
- DRG1 (developmentally regulated GTP binding protein 1)
- CS (citrate synthase)
- POLR2A (RNA polymerase II subunit A)
- BMS1 (BMS1 ribosome biogenesis factor)
- AATF (apoptosis antagonizing transcription factor)
- PPP1R11 (protein phosphatase 1 regulatory inhibitor subunit 11)
- ZPR1 (ZPR1 zinc finger)
- PWP1 (PWP1 homolog, endonuclein)
- CTDNEP1 (CTD nuclear envelope phosphatase 1)
- STARD7 (StAR related lipid transfer domain containing 7)
- XPO6 (exportin 6)
- HTATSF1 (HIV-1 Tat specific factor 1)
- MTX1 (metaxin 1)
- RPA2 (replication protein A2)
